# D502MG

Organism: Homo sapiens
Source: Harmonizome dataset DepMap CRISPR Gene Dependency
Set type: cell line
Association: gene-cell line associations by sensitivity of cell line to gene knockdown
Measurement: relative cell proliferation

Glioblastoma cell line (Cancer Dependency Map)

Genes (2067):
GSDME, LY6H, SOX3, SAXO2, IFNA16, TMEM212, BBS7, SMLR1, LRRC23, APOB, TM4SF19, FAM13A, MLF2, SLC25A53, TCEAL3, SH2D3C, ADA, ING4, LY6E, QTGAL, CPSF4L, SLC15A1, ZNF639, TBC1D22A, RIMS4,
CDK5RAP1, RSPO1, LCN12, BTN2A1, NHSL3, NAA60, SLC45A4, LPP, PPP1R3C, MR1, APLF, CYP2C9, GRIA2, ACOT9, EGF, LIAT1, GPC4, BDH1, IFITM5, SNTG2, SOS2, UNCX, UBOX5, GMPPA, CDHR5,
RAB17, IFI27L2, PCDHGA11, ANGPTL5, KLF11, SPINK1, GPATCH11, RP9, THPO, C3orf70, SGCZ, HMBOX1, HOOK3, CIB2, ZNF578, TRIM60, ARHGAP39, PGPEP1L, OGFOD3, CIMIP7, TBXT, SLC39A11, LTC4S, GAS6, DSEL,
CYTH3, TESK2, DYRK2, DDX60L, RNF183, CARD14, TLK1, SERPINF2, SECTM1, RNF13, CLIC3, HTR3A, AOC1, BCL7A, CLEC5A, MRGPRX2, OSBPL2, FN3K, IL32, TBCEL, C5orf24, TULP4, KIAA0825, HS3ST3A1, DNAJB5,
CA9, SLC17A3, CRIM1, CYGB, CD300LF, MYL5, TTLL6, SLC39A4, DNPEP, BIRC7, ST3GAL4, NME7, EFCAB6, EEF1A2, DYTN, SCGB3A2, CDCA4, VAMP5, DNAI4, TEX19, TIMP2, SERAC1, RGSL1, SUMF1, PDYN,
SETD3, ALPG, STEAP1B, TMEM88, RNF212, TMIGD3, NRXN3, GNB3, SEMA4G, RHD, ZNF224, RDH12, SMYD4, SOSTDC1, H4C8, MME, PDGFA, PRCD, CCDC110, SLC39A3, TICAM1, AGTRAP, RLIG1, MTA1, CORT,
ARHGAP10, ZNF665, NRROS, ZBTB6, PITX1, PRSS57, CD7, GRAMD4, ABCA7, STX17, AKAP14, CLDN9, PRSS55, TRPV5, MEFV, GPSM1, PPP2R5E, GALNT9, LGI3, TEX15, AGK, MEIS2, SORBS2, ZNF462, SGMS2,
ADAM12, FBXO6, AMZ1, WDR53, PPBP, MYT1L, FBLN1, ST6GALNAC1, CIMIP1, LRRC36, STK16, TMEM207, ZNF10, GRK5, TMEM170A, NFASC, GRID2IP, CDRT15L2, TRAPPC9, RAB29, TMEM175, FAM221A, CYP1A1, AANAT, STXBP4,
CD300C, PASK, UBE2D2, SELENOP, MYZAP, GOLGA3, ZUP1, RNF125, GFUS, LGALS1, FYTTD1, HDAC9, SLC34A3, SIT1, CRY1, DNAJC12, SMOC2, COLEC11, VAV3, CLDN1, KLK11, PIDD1, TNFRSF10C, FOXJ1, ATAT1,
NME9, HSF2BP, LRRC14, KCTD15, RAB37, IQCF2, CST4, ZNF441, ENTPD5, ZDHHC4, EVPL, SMIM5, THAP4, RFPL2, CYTH1, CABP1, RBM12B, MELK, ARSD, ASB7, MAPRE2, FGFRL1, CRNN, APOC4, ETV3L,
PRDX4, GJA1, RABL2B, WFDC12, C5, GRHPR, WNT5B, TMEM9, IQCF5, LIN7A, VASN, EML1, HLA-DMA, GCKR, SCGB1D2, DNAAF9, CLRN2, SCARA3, GLB1L2, IL40, MAPK12, PNLIP, PPP1R14D, TMEM14B, DKKL1,
LRRC24, KRTAP12-1, ENPP3, CHSY1, CKB, HHIPL1, ADAM33, FGF21, SOX13, MICALL2, GRIN2C, PAIP2, DNAH5, BORCS6, CP, ERICH6B, PPP1R16B, TMEM141, FBRSL1, BTC, CATSPERQ, SDK2, PCARE, ZNF408, PPARGC1A,
IFNAR2, TMEM8B, UNK, ABHD18, TKTL2, SOX21, CYP2W1, HEXIM2, RAB28, RBMS2, CNTFR, ZNF213, VIT, OGFOD2, REG1B, TMEM120B, HYLS1, FAM163A, GJB6, ZBTB46, TMTC3, EXOC3L2, ZNF211, VDAC3, CYTH2,
DEFB121, ZNF608, PALM, SLC25A44, ATP8B2, CYREN, DCBLD1, RP2, RNF43, EFNB2, KLHL30, PER2, TMEM244, TRIM69, BCL2L12, FDXACB1, A4GALT, ZNF532, DNAH12, SPDYA, RNF208, CDH20, SLC8A2, ITGB2, CMC4,
G6PC3, TAGLN2, ABCA3, FLNA, SAMD7, TCF25, CRYGS, CHFR, SMIM10, NTF4, PLEKHG1, CRBN, GFY, AKR1D1, ZNF625, NBEAL1, S100A4, MIOX, HBB, PRSS21, CEMP1, CTCFL, MTHFR, DGAT1, DYNAP,
CSRP3, SLC1A4, RELCH, UBE3C, S1PR1, DMAC2L, ZNF707, CCDC90B, TIGD4, SIRPD, ING5, CSMD2, ADPRHL1, RDH14, NLGN1, PRKD3, ZNF19, HHAT, EDN2, MUC15, DYNC1I1, SPRN, MEST, ZCCHC10, APOBEC3C,
NINL, LMTK1, NOX3, ARPIN, TGDS, DOK3, TENT5C, STRADB, C2, CEACAM7, UNC13D, GMPR, ROS1, ATL3, WBP2NL, CD3G, LRRC45, SENP5, HOXB8, ZNF594, MROH1, LMCD1, ZNF750, PYY, CYP24A1,
CASS4, NME1, CD44, EIF4EBP3, SYNGR2, CFAP43, GCAT, C6orf118, NEDD9, FNDC9, WFDC3, CSTA, PTPRE, ABCA2, SOFU1, NEU4, FAM20A, CLNK, ZNF891, NOXRED1, TECPR1, PIK3C2B, SFXN2, PDLIM2, ACR,
GNRH1, C20orf96, C2orf80, SFXN3, INF2, SYNJ2, KCNK9, MB21D2, SERP1, IRGM, SLC38A10, DPEP1, SCT, NOD1, PDE8A, NANOGNB, KDM1B, PKIG, MAGT1, FLYWCH1, PLCH1, ANXA10, ZNF772, HNRNPH2, CPLX1,
TMEM18, ALDH4A1, S100A14, OSCP1, CTAG2, SMOX, LCN2, PHLDA2, PPIP5K1, ZFAND2A, CCDC166, HOXB4, PTPRN2, FBF1, CYP2C8, CRABP2, SEC23IP, IPCEF1, SOHLH2, TAAR6, UPF3A, TSPO, PDIA2, SAMD10, C16orf89,
HHIP, SPEF1, PLSCR1, KRT83, CREB3L4, NLRP5, HAS3, LENEP, UBXN6, SLC45A3, TRIM10, FBXL20, DIXDC1, MADCAM1, CPM, LYPD2, MMP16, SPSB3, F7, CAPS2, RESF1, PDE6G, GJB5, SMAD4, AGO2,
CLDN2, BABAM2, EPHA10, SLC25A47, DUS1L, SLC52A2, DRC12, UQCC4, TMEM25, ZNF17, RAMP1, CLCN4, RBP4, ID2, MB, TRIM65, OAZ2, KCNS3, CLDN20, RAI14, SNX8, GJB3, DCDC1, MYSM1, KLRC2,
CST1, TPSAB1, TBX15, RHEBL1, LRRFIP1, TMEM94, LCE4A, RBAK, BBOF1, M1AP, NUDT1, CCL27, HOXA2, TMEM35A, SERTAD3, UBXN7, ERICH1, ZNF182, TIAM2, TSACC, P4HB, FOXN3, PLD1, KLHL27, ZNF555,
PSME3IP1, EPHA4, KLHL24, CRYZL1, SLC13A3, WFDC9, CYP3A4, MAP3K7CL, APOA4, NCOA3, TESC, RCN1, RTL1, PLIN5, NTRK1, HR, TSGA13, FOXG1, EEF1D, ATP11B, PRKCZ, EVC2, TTPAL, TALDO1, ZNF554,
HEATR5B, SKAP2, H2BW2, GLRB, FTHL17, PROM2, ATP1A4, PTGDS, TMEM54, FRMD1, TOP1MT, CNTN1, SLC66A2, CD3D, CATIP, APOBEC1, GTF2H5, TKTL1, RAB42, KRTAP19-2, ZBTB7C, CNTRL, FES, PIEZO1, MIER2,
FKBP9, TTC16, RALBP1, PPP2R5C, ATXN2L, FLACC1, C5orf15, MMD2, CELSR1, MAP2K7, GALNT1, MYADML2, FAM133A, TNFRSF4, CLSTN1, ZNF865, FNDC3B, TTC24, SHISA5, RNF214, SLC2A2, INPP5B, NKX6-2, PPP6R2, PDE6H,
FBLN7, C1QTNF1, SNX15, RFNG, COL6A3, C12orf43, PLAC8, TMEM44, TMC2, MIF4GD, TRAM2, DFFA, ENPP1, TH, FBXL3, KLF17, BTBD7, PHGDH, PSEN1, PFN2, RIT1, FABP6, CNN3, HTR2A, GOLGA5,
PCDHB7, ADCK1, SLC33A2, DEF8, CEP170B, A3GALT2, WDR86, D2HGDH, DTX1, CCDC102B, ZNF257, EPS8L2, RDH16, DEFB118, CSPG4, ZSCAN10, LPIN2, LMAN1, COL1A1, ABLIM3, CORO1A, ERI1, XKR3, CFAP46, FXYD6,
RD3L, KRTAP12-4, TMEM61, ZCCHC17, ADAMTS8, WFDC6, TOGARAM2, FN3KRP, TLE2, DES, MAS1, FOS, RDX, TMC6, ADAMTSL2, ABCC2, PDE1A, SMKR1, TAPBP, SEC14L5, ENTR1, CCDC81, SLC5A1, RNF38, THBS3,
PAIP1, BGN, ENDOD1, ZDHHC3, KCNJ16, PTPRA, SURF2, IGF2BP2, CSK, ZDHHC14, SYPL2, FAM204A, RXFP4, ASZ1, MCTP2, LRRIQ4, PCP4L1, BEST4, IGFBPL1, RASSF2, MRFAP1, YBX2, HOGA1, SH3TC1, KDELR2,
ZNF446, NOTUM, NTMT1, BBC3, CCDC158, HENMT1, RDH8, P4HA2, ENHO, RAET1E, FERD3L, ABCA1, TBC1D7, SLC4A1, CBX8, GPRC5A, WDFY2, S100A6, USP33, AFMID, SLC39A2, GCGR, COL4A3, SLC16A6, DYNLT4,
TMEM170B, CIBAR2, BEND2, PHYKPL, NAPSA, LRP4, MROH6, MEF2A, TMEM235, TRPC6, MAN1B1, IL27RA, GALR2, BANF2, GPIHBP1, ACVR1, TUBA3C, ARK2N, CATSPERD, LRP1B, MYOZ2, IDH3G, METTL4, VTCN1, GPR82,
MNMIP1, CEP85L, LDHAL6B, APIP, SPECC1, REM1, WDR45B, EDA2R, CPXM1, LRIG2, SOX5, SSTR2, ADAM19, DMRTC2, GPR22, CASP6, TAX1BP3, VSIG2, PLSCR5, C16orf90, GML, SIRT7, CIZ1, MPV17, ARFGEF3,
RNF41, FAM234B, ACADSB, MYCBPAP, ATF5, FGF1, TMTC4, ZBTB42, MAP3K5, TRARG1, VWA5A, BTLA, CAPZA1, PRR15L, MMP23B, MTHFSD, PDLIM7, SNCA, MORF4L1, ZNF205, DNAH2, ZC2HC1C, FOXH1, PER1, SIKE1,
SCUBE1, TSPAN9, MFF, C8orf58, JPT1, NKAIN4, ITGB4, TSLIG2, MITD1, SYNGR3, SERPINE1, FCGR3A, GABARAP, MCAM, KRTAP19-4, TMEM210, CDK5R2, LRRC49, LNX1, IL4I1, TMEM92, ZNF547, PMS1, DOCK9, KLHDC1,
ANAPC7, THSD7A, RNF213, RTP5, LMBR1L, CELF5, ZNF101, PNMA5, ESD, ZNF710, LOXL2, PAN2, SLC26A4, ARMCX6, RAPGEF1, UTRN, ELK1, EBPL, ZNF696, RHBDF2, CHST15, MYOM3, CREB3, TRIO, C2orf78,
FOXK2, PPDPF, SUOX, GRPR, SHE, C4orf46, PHRF1, TACR1, USP20, UNC5A, AKIP1, DOCK11, ZWILCH, MAP9, JAG2, TOX2, TMEM52B, TAGAP, PIK3CD, TDG, ARSK, QTMAN, TMEM179, C4BPA, ARFIP2,
GALNS, SH3YL1, B3GNT7, KRTAP19-7, CALML6, GNG12, QSOX2, GLIS2, AQP12B, ZNF783, SSX3, MCC, WDR88, IFNL1, TNNI1, MKS1, TPO, THBS4, ZNF800, DYNC1LI2, PATL2, GZMM, AIMP2, TMEM176B, C12orf71,
IYD, CDK10, RIT2, MYOM2, MALL, PHACTR2, SCN11A, UGT1A1, PTBP2, UBL4A, KCTD16, C14orf180, TOLLIP, HPCAL4, EXTL2, LIMCH1, SPINK5, WDR27, BTBD17, UBN1, PDXDC1, MYNN, WFIKKN2, VXN, FSD1L,
PTPN22, SLC22A5, CT55, UBAP2, SEMA4D, SLC38A12, SPACA7, NOS3, ADGRG6, RUFY1, NTHL1, CYP26B1, MAFG, SHC2, PDE1C, APLP1, SPAG8, OXR1, ADCY2, PID1, CES3, RBBP8NL, ZNF777, DAP, PKIA,
GNAI2, C1QTNF6, SULT2A1, VCPKMT, KIFC2, AP1M1, INSRR, TMEM229B, OVOL1, DCUN1D2, ATAD2B, AP4B1, GPLD1, NQO1, CFAP69, TLR4, ALLC, SPHK1, ST6GALNAC6, HNF1A, PIGC, MPEG1, FSCN2, MOB1B, ZNF34,
EFNA4, DISP3, YWHAQ, TMEM192, PPP1R12C, PPP1R9A, PGLYRP3, ZSWIM4, TPSG1, ZNF263, SLC27A4, ZSCAN1, CD200, TEF, EEIG1, GPX6, CDH2, KIR2DL3, H2BC10, KRTAP19-6, MCRIP1, CPE, TULP2, RMDN3, CDKL3,
TNFRSF8, UBALD2, KLHDC8B, DIP2C, S100A12, GPT, AGL, MANBAL, DENND10, TMEM121, SIRT4, NAGS, CCT8L2, SLC75A1, CHRNA6, RHOG, SACS, ACRV1, LIMA1, PSG3, GPER1, MMP14, TPD52L1, ARC, TMEM89,
F11, FNBP1, PTPRO, FBXW8, HSD3B1, NRXN2, KDM5B, HSPA12B, PLEC, CXCL6, MSRB3, ARHGEF15, PLXNA2, ANXA2R, APOBEC4, DYDC1, CERCAM, MFSD11, PRDM7, TEX22, SCRT1, SUSD1, BRD1, TMEM203, VNN1,
MAFA, PARP1, CPA2, ABRAXAS1, NPDC1, RARG, CEND1, LAMB4, DHTKD1, DGKQ, CRLF1, IDS, FADS6, TRIP10, DUS3L, BBS10, GSDMC, MAPDA, GARIN1B, TMEM267, CTTNBP2NL, ANKRD35, CYP8B1, HHATL, SPA17,
ACTG2, CLDN6, TDRKH, ANHX, GIP, CHST6, NCF2, AHNAK2, VCF2, CYTH4, HEPACAM2, PAX4, MT1F, ARHGAP8, SMIM1, LRRC74A, TLCD3A, PTPRM, SLC6A17, TMEM150C, CATSPERE, SUMO1, SLC49A3, FAM43A, PSG6,
ANKS1B, FNDC5, MAP7, SPATC1, TRIML1, SNX9, RECK, IRX3, OLA1, ABCF3, AKT1S1, GPC6, ZBTB45, KCNJ10, RASSF7, RTCA, PIP5K1C, IER3, LDLRAD4, AKAP12, NUDT8, CLDN19, IL17C, CPEB3, ZSWIM3,
LCN15, CLTB, ZBTB44, FANK1, PLAAT4, DVL1, TBX22, MGMT, ATP5MC2, RIN2, NKAIN2, GNG4, SRPK2, MAVS, NR3C2, CWH43, TMEM255B, MGAT5B, HCN2, HOXB3, LSAMP, GBGT1, MTFR2, ZNF225, PGAM5,
TLCD4, GLIS3, VIL1, ZNF300, STX11, PEAK1, PXDN, B4GALNT3, CACNB4, GNA12, EXOC3L4, HPRT1, TEX264, CISH, CRHR2, SLC12A4, PCDHB16, AP3M1, FOXP3, HAL, SIL1, NT5DC1, ZNF285, MDM4, CAMKK2,
CDKN2C, TNK2, NLRP1, KRT85, HDGF, H2BC17, HSD17B7, EGFL7, S100A11, ADGRB2, H3C3, FAM209A, PTCH2, RNF224, NHERF1, CFAP58, STKLD1, C16orf95, SH3RF1, TRIM54, DLG5, NARF, COL5A2, TIGD7, C5orf47,
ARL2BP, SH2D5, HID1, RNF103, CADM2, B4GALT4, SPP2, CMKLR2, MAP3K4, SDR9C7, LAMB2, MOGS, KRTAP10-5, ARL6IP1, PGR, UCN, ASB14, MEAK7, TMEM52, FBXO30, PIGY, ZNF418, CHRD, CD2, DPY19L4,
LMOD2, PHF24, C6orf120, ANKZF1, MUC12, MIIP, SLC4A9, GNB1, GALNT15, TECTA, STOX2, ZMYM2, GPR183, FAM220A, SRR, CFAP68, SNORC, YIPF2, SPAG1, GPR119, PSENEN, TMEM81, APAF1, MACF1, KRABD1,
CROCC, CLEC4C, CNIH1, ST8SIA3, MPZL2, FANCD2, CCDC63, EBAG9, GTF2I, KCNJ5, MCCD1, MINK1, ANGPTL7, ISX, APRT, WEE2, TRIM15, GPR146, SLC5A12, ENGASE, CCDC28B, PRSS27, EIF4H, PDE4A, ACSM6,
S100A3, TSPAN11, HCFC1R1, RASAL1, SLC22A25, FANCD2OS, CASP8, REST, SLC44A3, FCRL6, RLBP1, RABEPK, TSKS, GZMA, ZDHHC13, RGS22, SRA1, GOT1, CDRT15, AMDHD2, TEDDM1, FCAR, ZNF627, NMRK2, SHOC1,
SPIDR, USP30, PRR5, RBP3, SCML4, BOLA3, ZNF268, MOV10, KIAA2013, MAPK9, TK2, GNA11, AGER, LGR6, STK32C, ZC3HAV1L, TEX36, LPAR5, ZNF45, APLN, RHOC, SERPINB7, ZFYVE9, ALKBH3, FEM1C,
CDK3, ANP32E, RBFOX3, HOXB1, TMEM47, CGNL1, MAP6D1, GPC2, IQSEC2, ARHGAP27, GRK6, ADH6, NT5C, PINX1, ZNF7, BIVM, PIGO, ADORA1, MYL11, SACK1E, IFNE, CPVL, KCNC4, UGDH, ABHD4,
GPBAR1, FABP1, ZNF860, CIRBP, ERCC6L, ARHGEF4, ZSCAN21, MCPH1, GNB2, SOX11, TEP1, CAPN14, IFITM10, EML3, EVX1, SLC5A5, SPPL2A, MYO1C, MAPRE1, RAB5A, IQCF3, PLPPR3, TSLIG3A, APPL1, GNG7,
SYNPO2L, MYBPHL, LRRC56, CCNB1IP1, TRIM47, TRIM62, SLURP1, SLC16A5, H4C9, STK3, HESX1, WDR76, PLA2G4B, TAAR5, TAAR2, FEZ2, SELENOW, APPL2, GM2A, AGPAT4, QRICH2, CAMK2D, TMEM143, GAMT, CASZ1,
IFT54, BCL6, USP16, SCP2, ZNF302, BBS9, CXCL2, TTC14, DSTN, MUC20, MAP2K3, LYPLA1, ALKAL2, TTLL12, GPR35, THRSP, MCF2L, CRIP1, SLC6A9, TET3, ABCA10, PYGO1, NUDT13, SLC9C1, SRSF9,
CCDC120, MYO16, XAGE3, CKAP4, RADIL, TRAPPC3L, ZFYVE27, NOL4, SFRP5, MPPE1, ART5, DLL1, ELAVL3, SFTPA2, STX8, H3C7, GPR132, GSTM2, HMGCLL1, GABRG2, DRAXIN, MFRP, PRDM5, TIGD5, FBXL18,
TUBB2B, DMTN, PTPRZ1, NR2C1, PPIB, NMBR, ETV5, ITK, KMT2A, HERC2, ACD, LGALS3BP, DRC9, NAPRT, DUOX1, HPCAL1, FHIP1A, LAIR2, PDPR, SLC26A3, MYOT, CD63, RORB, GRP, MRGPRE,
ECI1, HCAR1, USP3, STX2, TMEM161A, PAEP, SACK1C, SLC22A7, PRKAR1A, FBXL16, NPAS1, DIO1, ARL8B, CHCHD5, VASH1, MAPK15, COXFA4L2, MAML1, ZFP41, PPP1R27, IFT80, GRM7, TNFAIP6, HADHA, SOX30,
VWA5B2, IDUA, ST6GALNAC2, ENAH, DNAJC6, BRI3, LAMP5, CLRN3, ANKRD16, ZNF229, RDH13, PYCR3, CPA6, DPCD, THBS2, TCP11L2, RNF144B, PDCL2, DCP1B, NNT, SEL1L, SLC25A38, TPM2, CAMK1, SULT4A1,
CD226, SRRM5, H3-4, CTNNBIP1, EHD4, OTOP2, FANCI, RPUSD1, DENND4B, FAM199X, DGKA, TMPRSS9, MCEE, PSG5, RHBDL2, OPRM1, ARL10, ADAM11, ZNF479, MEOX1, HYDIN, MEIOC, CLDN15, HUNK, SCGB2B2,
SERPINA1, SENP2, LBP, SARAF, GPAT2, EXPH5, ECHDC2, MYPN, CORO7, UTS2R, PHF23, CXCL1, ARMH2, SMIM19, CTDSP1, WBP2, COMMD5, FAT1, MKRN1, LLGL2, GRM1, HSBP1, HPD, ESR2, TCEAL5,
CCDC7, C16orf96, H3C4, RILP, BLTP3B, IL9R, SLAMF6, SLC6A6, CADPS2, ITGB3BP, TMEM39B, SAR1A, DZIP1L, TLE6, PDCD4, PIN4, TET1, TYROBP, HRH2, LRRK1, RETSAT, CD180, ZNF12, C1QTNF5, ING2,
NXT2, FAM229A, TECPR2, LIPG, RGL1, CACYBP, TEPSIN, ABCC10, DNAI1, TAPBPL, AFAP1L1, XRCC1, NTNG2, BRSK1, ERCC6, PDZD2, ATP2B4, IL21, SEMA6C, LRRC66, IL19, ZDHHC19, ALDOC, NPR1, PLCD4,
NIPA1, TMEM67, UBE2T, MAS1L, JUN, JPH3, CETN1, SBF1, CCDC74B, LHX9, CCR3, TAS2R5, HEPHL1, SSR2, CASQ1, WDR45, ZMAT4, IGLL1, DBH, ZNF765, PARP15, PROP1, IGFBP5, ZNF586, OXT,
SS18L1, TES, BBLN, RUNDC3A, ACKR4, PIWIL2, FGF8, STXBP5L, APOM, MPP2, AOPEP, CUTC, ARHGAP36, ZFP69, PRDX3, DZANK1, ZNF596, TMEM74B, GTF2A1L, ZNF394, PAOX, FUT5, PCDHB4, DAXX, PCGF1,
PHLDB2, MYLK2, MAP3K11, SOX2, COL3A1, SERINC4, SCRG1, TMEM63A, HOXB2, CRTAM, BICRAL, FZD2, ANAPC16, KDM2B, ETNK2, SCNN1A, C16orf46, JDP2, JARID2, FAAP100, SERF2, NALCN, RFX5, LY6D, MRO,
SMPX, LBX2, RIPOR2, TMEM276, LSM14A, TGM6, OLIG2, FBXL6, HINT2, SLIT2, SLC16A3, SLC25A35, TUBB3, SMS, SLC51A, LRTM2, PRADC1, MISP, ACTRT3, FIMP1, SPINT1, CEP164, ATN1, ARHGEF3, OTUB1,
ATCAY, BAHD1, KRTAP19-5, DENND1C, STK25, DCLRE1A, DEFB132, NTRK3, ZNF473, DNER, TARBP2, LMNA, NRBP2, MPRIP, THAP5, OCM2, TBC1D13, CLEC12A, NLRP7, A4GNT, SEC24A, TNFRSF19, WFDC10B, SDK1, MYOZ3,
GPSM2, ZNF91, SLC28A1, MPPED1, FOLR1, TBKBP1, COMMD4, HORMAD2, LCP2, SAPCD2, MMP13, ZNF154, CYP4F11, CELA3A, NES, MAGEC3, CRAMP1, AFAP1, LPCAT3, MLC1, DNAJB2, HELT, CALCB, EPN3, PTPN1,
GLB1L, PTAR1, R3HCC1, TAB1, MYH6, PCCA, OLIG3, SMAD3, SETMAR, UNG, SPTAN1, PDIA3, TXNDC9, PLK3, IGFL1, SNX21, MOB3A, HLF, PDP1, MGARP, GALNT4, PXK, ZBP1, RNASE4, CD4,
ZC3H3, GPR176, SLC17A8, NCOR2, CDPF1, LRRC31, ADRA2C, AMER1, EIF4ENIF1, HRG, SELENBP1, EBI3, IGSF23, APOD, GRN, TPP1, LAMA5, TIPE2, PDZD11, SPMAP2L, ZNF214, EVA1A, PLXDC2, GPR37L1, DNAI3,
HOMER2, DUXA, WIPF1, ANKRD65, IL6ST, ZBTB5, CLCN1, LIG1, IQCF6, PTN, H3-3B, CLMN, GGCX, ACKR2, GPRIN1, BPNT1, SLITRK5, JCAD, KCNIP2, PXDC1, SIGLEC11, KIF24, AKAP13, CNPY1, DACH1,
RWDD1, GSDMD, CTNND1, CHST12, SCARB1, ITM2B, MESD, FERMT3, CBX2, DCXR, SERPINB9, DYNLL2, ALX3, LRRC43, ATP5MC1, IFT38, BSX, RFX6, MPHOSPH8, PPP3R2, SIGLEC8, ATP6V0A2, GNPTG, YY1AP1, TUBA4A,
KDM5C, NPPA, A1BG, CACNG7, RHBDF1, MSMP, USH1G, METTL15, ATMIN, TAS2R14, SIGMAR1, ARRDC2, MECR, ZNF658, RHBDD1, COTL1, ALG8, TK1, CFAP65, DNASE1, KLHL36, C10orf105, UQCC6, UBTD2, NHERF2,
PIK3C2G, GAL3ST2, CD14, GFOD2, SEMA4A, KHDRBS1, C12orf57, PPM1D, RAB1A, RBM24, MUC5B, PPARA, PRKCQ, TNFRSF1A, PM20D1, NEIL3, HYCC1, HSD3B2, SIRT6, RNF222, GRAMD1B, ST3GAL1, GJA5, ASF1A, C1orf116,
RELN, SMIM24, SCGB1D4, VGLL2, COL11A2, MFAP3, FAABTP, CITED2, GSTK1, KCNJ6, GBA2, IDE, IFT52, NUP188, P2RY13, ZFP62, TIPE1, STARD13, MORN5, LRIT3, ZFAND4, TMEM278, DYNLT3, HILPDA, YWHAB,
ESPNL, SPARCL1, AVPR2, ACVR2A, ARMC10, RALGAPA1, SPATC1L, FABP7, AMER3, SCAMP2, GHRHR, MOSPD3, BHMT, CSRP2, SORD, INS, PRKAA2, BRWD1, TRIM46, ZNF829, CLEC2L, INKA2, OSBPL5, SLC22A1, SIGLECL1,
CRAT, SLC35E2B, ZC3H7B, LIPH, C8orf82, PEBP1, H2BW1, ARHGAP30, UBE2O, BCAN, DPM3, IGF1R, C8orf33, RCCD1, STXBP1, PACS2, ADRA1D, CASKIN2, CSNK1G1, ERAP1, ADCY5, C2orf42, KDM3A, ZNF354A, CENPF,
TGM1, CD300LG, ZNF572, ECI2, ZSCAN32, TRAPPC13, SLC5A4, CD1E, CRK, ALDH5A1, NRDC, ZKSCAN8, SSX1, PYDC1, LCE1B, ZNF623, ENPP7

Link: https://depmap.org/portal/cell_line/ACH-002229
